Organism: Homo sapiens
Source: ChEA3 tissue library, urinary
Content: genes co-expressed with the factor in samples of this tissue

Co-expressed genes (300):
DDX56, AXIN1, CCAR2, TARBP2, GPSM1, BRAT1, CD276, RBM10, KRABD3, KIF22, RHBDD3, SARS2, TRMT2A, TELO2, TRIM28, MKS1, MCM7, NAT9, SAMD11, E4F1, SGSM3, RHOT2, MCRS1, GOLGA2P7, POLD1,
LRP3, CD2BP2, CBX2, CHTF18, ZNF300, EFNB3, KAZALD1, TEDC2, XRCC1, C2CD4C, SOX8, EMILIN3, SRSF2, LIG1, AKAP17A, ANKRD13B, KIF7, BRSK1, COG4, CCDC78, CENPT, ADGRL1, NOP2, DUS3L, EIF3B,
CCDC102A, ZNF202, FAM171A2, SRRT, ZNF74, CBX8, PCYOX1L, FGD1, LRRC45, DXO, SSBP4, MEX3B, ZCCHC3, UNC119, DUS1L, CTB-50L17.10, TRMT1, KDM5C, PJA1, MIIP, DDX54, USP22, KCTD15, SPSB4, PTOV1,
SNAPC4, TBL3, MUS81, RTL6, ZMYM3, SMG8, PAXX, NCAPH2, DHX38, COQ8B, FAAP100, MPP3, GTF3C1, CSNK1G2, TRAFD1, XRCC3, TLE1, ISYNA1, LEMD2, HOXD11, SART3, SENP3, LRRC4B, ZNF30, TEX22,
NOC4L, TSEN54, CEP131, AARS2, MED24, HMGXB3, TIGD5, ADAM11, ZMYND19, GTF3C5, ADAMTS13, SEPTIN5, E2F1, HNRNPL, PAGR1, ALDH18A1, ZNF512B, LLGL1, FBXL19, STRN4, ZNF446, HES4, JADE3, B4GALNT4, CCDC22,
AAAS, DPYSL4, BAHCC1, FANCG, TCF3, THOP1, APBA2, ZNF251, KATNB1, RACK1, CBX3, TBKBP1, TAF6L, CDAN1, LAS1L, USP11, ZNF222, TMPO, DDX39A, ZNF45, UBE2O, TLE6, DVL2, POLRMT, ATF4,
EFNA3, FAM156B, CNTROB, ZNF48, UBTF, SHC2, TIMM44, PRR22, AKAP8L, CASKIN1, ALKBH2, MCM5, PKMYT1, NAT14, SCNN1D, NLE1, ROR2, NFATC4, UNK, MAZ, MEIS3, PKDCC, TWNK, GRIN3B, SMARCD2,
DOLPP1, PAQR4, MTA2, POLG, ZBTB17, AC138969.4, CUL7, TGIF2, SULT4A1, MSH6, MARS1, ENTR1, PES1, GPKOW, KLHL25, PIP4K2B, ASIC3, CFAP119, IGDCC3, MACROH2A2, PPP1R26, STMN3, STK11, POLDIP3, AUP1,
ANKS6, PHF13, DHX34, TMEM240, RP11-577H5.1, ZNF146, FXR2, TIMELESS, C1orf159, CCDC74B, DPH7, SIX5, SPINDOC, MMS19, NACA, NCKAP5L, RTN4R, SUPT5H, EPHA8, ZNF282, SMARCD1, INTS15, WDR88, PRKRIP1, CTU2,
SCARF2, NUBP2, AEN, COL26A1, ERCC3, MAGED4B, PRMT1, ZNF740, ARFGAP1, CAPN10, SPOUT1, KCNH2, PRPF6, DDX23, SMO, INPPL1, XPNPEP1, ZBTB5, MYBBP1A, CREBZF, DDX47, CDK4, DGCR6, EBF4, SHMT2,
GRAMD1A, AAMP, TRABD, PPP2R3B, SMARCD3, FOXRED1, TCFL5, ELL3, ZNF324, RAE1, FASTK, FBF1, KBTBD6, ZNF212, LL0XNC01-240C2.1, NAP1L1, METTL3, EGLN2, COL11A2, ZBTB12, EIF3D, EDC4, MCM2, HIC2, POLD2,
MTA1, H2BW2, KNDC1, DBN1, CABLES2, AAR2, RPL6, HSDL1, ZNF607, UBL4A, RNF122, CDK2, VARS2, IFT140, CCDC136, IFT27, FKBP10, ZNF473, NTHL1, SCYL1, OGFR, SDK2, MAMSTR, ADGRB2, NELFB

Transcription factor: ZNF263 (zinc finger protein 263)
